# ZNF169 (zinc finger protein 169)

Organism: Homo sapiens
Source: ChEA3 tissue library, prostate
Content: genes co-expressed with the factor in samples of this tissue

Co-expressed genes (300):
SAG, TCF23, ZNF554, CA5A, ZNF665, OR7D2, FAM227A, ZNF101, KIR3DX1, NIBAN3, P2RX5-TAX1BP3, PDZD7, CACNG8, YWHAQP5, USHBP1, ANKS4B, TRMT9B, TMEM266, C5AR2, ZBTB8A, SLC7A14, ZNF382, WDR31, C2orf81, TRIM72,
FAM221A, RP11-286N22.8, KIF6, AP4S1, DRC8, ZBTB8B, FOXL2NB, RP5-1000K24.2, CACNA1A, MYO15A, TSLIG3C, GABPB2, FCAR, ABRAXAS1, ZNF556, ZNF383, CYB5R5, LRRC57, ZFP82, HINFP, SLC26A8, TRIM73, ACBD7, RPS6KA5, ZSCAN5A,
ZNF713, RP11-551L14.4, IL12RB1, TAF8, ZKSCAN3, CFAP97D1, CTCFL, ADGRD2, ZBTB25, ZNF674, MOBP, ZNF850, RP11-111M22.2, KLHL6, ZC3H12D, RP11-307A17.2, ZNF8, NANOG, CCR4, ACKR2, LRMDA, TSPAN10, RAD51D, OLA1P3, SLC27A5,
SLC35E3, PABIR3, PTGES3L, BCAS4, RP11-455G16.1, RILPL1, SLC24A4, ANXA13, ZFP14, HYKK, CHST6, TMEM67, C4orf36, TLCD2, SVOP, ZNF793, PCBD2, IKZF3, PLA2G4C, ZNF70, ZNF557, PDE4C, MEFV, TMEM116, TFAP4,
CSF2RA, NKAP, ZNF333, CD226, RNF125, SFXN2, HCAR1, CRYBB2P1, ZNF200, ZNF788P, ITK, ZNF347, SLC4A8, IGSF6, ZNF527, C8orf34, SLC1A6, SCAND2P, IZUMO2, ZNF568, ORAI2, CCDC30, MRPS17P1, SLC25A45, MTO1,
ZNF506, TMEM192, AICDA, PCDHB1, PDE6A, MCF2L2, P2RX4, NECTIN4-AS1, PGBD4, SLC36A2, ZNF667, CCL22, CDC20B, TEX9, TYW5, ATCAY, LTO1, LIN28A, LRRC74B, AC016712.1, KIAA2012, ZNF660, HERC2P5, SLC14A2, COL28A1,
CD84, DDX50P1, PCDHA4, LINC02210, EFCAB6, RP11-10O17.1, HERC2P8, NPFFR1, DNAAF1, CATSPERG, ZNF829, LAIR1, SLC25A16, ODF2L, SNX29P2, RP11-386I23.1, SCRG1, HELB, CFAP92, HIF3A, ABCC9, IZUMO1, OR7E94P, MSH5, ZNF234,
TCAF2, ZNF611, PEX26, PAAF1, GSG1, CHST12, TOGARAM2, ZNF431, KLHL33, ALG14, SLC28A2, CASP16P, WHAMMP3, ZNF26, CTB-134H23.3, SLC60A2, GPR137C, GOLGA6L22, SCLY, ZNF546, GPLD1, ZNF774, TRAPPC2, ZNF891, UPB1,
SCN3B, AC073065.3, MORN3, SCAI, ZNF766, ZNF670-ZNF695, ANKLE1, TTC7B, ZNF445, C6orf163, POLN, ABCA9, QPRT, ZNF675, CTD-2521M24.4, SLFN12L, GPALPP1, AC156455.2, IDO2, CATSPER2, ALG11, AGO3, NLRC3, FRRS1L, C5AR1,
LRRC2, DLEU1, FAM47E, RFTN2, ACSBG1, ARMC9, GNRHR2, DUSP28, ZNF283, ASPA, ACTR3C, GPR155, TIPE3, HEMK1, STRC, ATG10, GTF2IRD2, SPATA6L, DCDC1, TRMT10B, AC110926.4, RP11-44D5.1, METTL22, ZNF844, ZNF37BP,
CEP112, GIPR, GLIPR1L2, C12orf76, CEP89, KLF8, TTC16, XKR4, DNAL1, HUNK, SPN, MYO3B, DNAH7, SPATA17, SPIRE2, DHODH, ZNF519, CTC-281F24.3, MDM4, DNAJC18, METTL8, RP11-153M7.3, KLRD1, RNFT2, GALR1,
ZNF835, ZNF785, TMEM105, LRRD1, PIGL, RP11-586D19.1, FFAR2, GOLGA8R, TSSC2, SPEF2, ZC3H11D, TMEM213, DAPK2, ZNF843, NMNAT1, EYS, GPR82, ZNF619, ABCA6, SEC14L5, CTD-2554C21.2, ZNF19, RP11-809N15.3, ZDHHC15, SLC22A20P
